# Jalili syndrome

Organism: Mus musculus
Source: Alliance of Genome Resources disease annotations
Evidence codes: IEA electronic annotation

A syndrome characterized by amelogenesis imperfecta and cone-rod retinal dystrophy that has material basis in homozygous or compound heterozygous mutation in CNNM4 on chromosome 2q11.2.

Associated genes (1):
- Cnnm4 (cyclin M4): implicated via orthology, IEA based on CNNM4 (Hsa)

Identifier: DOID:0111404
Synonyms: cone rod dystrophy-amelogenesis imperfecta; cone rod dystrophy-amelogenesis imperfecta syndrome; cone-rod dystrophy and amelogenesis imperfecta
Parent terms: is a cone-rod dystrophy; is a autosomal recessive disease; is a retinitis pigmentosa; is a amelogenesis imperfecta; is a syndrome
